# congenital myopathy 22B

Organism: Homo sapiens
Source: Alliance of Genome Resources disease annotations
Evidence codes: IAGP association of genotype and phenotype

A congenital myopathy that is characterized by in utero onset of severe muscle weakness manifest as fetal akinesia and that has material basis in homozygous or compound heterozygous mutation in the SCN4A gene on chromosome 17q23.

Associated genes (1):
- SCN4A (sodium voltage-gated channel alpha subunit 4): implicated, IAGP

Identifier: DOID:0081355
Synonyms: CMYO22B; CMYP22B; congenital myopathy 22B, severe fetal
Parent terms: is a autosomal recessive disease; is a congenital myopathy
